# CCDC33

Organism: Homo sapiens
Source: miEAA, miRTarBase mature

microRNAs (3):
- hsa-miR-6822-3p
- hsa-miR-580-3p
- hsa-miR-4735-5p
